microRNA set: Gm12841
Species: Mus musculus
Database: miEAA, NPInter mature

microRNAs (3):
- mmu-miR-1192
- mmu-miR-325-3p
- mmu-miR-495-3p
